4-hydroxyestrone
Homo sapiens, Harmonizome dataset CTD Gene-Chemical Interactions

Link: http://ctdbase.org/detail.go?type=chem&acc=C026418
Set type: chemical
Association: gene-chemical associations by manual literature curation
Measurement: association by literature curation

Genes (10):
- NFE2L2 (NFE2 like bZIP transcription factor 2)
- UGT1A1 (UDP glucuronosyltransferase family 1 member A1)
- UGT1A10 (UDP glucuronosyltransferase family 1 member A10)
- UGT1A3 (UDP glucuronosyltransferase family 1 member A3)
- UGT1A7 (UDP glucuronosyltransferase family 1 member A7)
- UGT1A8 (UDP glucuronosyltransferase family 1 member A8)
- UGT1A9 (UDP glucuronosyltransferase family 1 member A9)
- UGT2B11 (UDP glucuronosyltransferase family 2 member B11)
- UGT2B15 (UDP glucuronosyltransferase family 2 member B15)
- UGT2B7 (UDP glucuronosyltransferase family 2 member B7)
